Cell type: M1 macrophage, Pancreas, Pancreatic Ductal Adenocarcinoma
Species: Mus musculus
Database: CellMarker 2.0
Cell Ontology: CL:0000863
Papers: Cadherin 11 Promotes Immunosuppression and Extracellular Matrix Deposition to Support Growth of Pancreatic Tumors and Resistance to Gemcitabine in Mice. Gastroenterology 2020 (PMID 33307028)
Tissue: Pancreas
Condition: Pancreatic Ductal Adenocarcinoma

Marker genes (12):
- H2-DMb2 (histocompatibility 2, class II, locus Mb2): experiment (PMID 33307028)
- H2-Eb1 (histocompatibility 2, class II antigen E beta): experiment (PMID 33307028)
- Ptgs2 (prostaglandin-endoperoxide synthase 2): experiment (PMID 33307028)
- H2-DMa (histocompatibility 2, class II, locus DMa): experiment (PMID 33307028)
- H2-Ob (histocompatibility 2, O region beta locus): experiment (PMID 33307028)
- H2-Ab1 (histocompatibility 2, class II antigen A, beta 1): experiment (PMID 33307028)
- Stat1 (signal transducer and activator of transcription 1): experiment (PMID 33307028)
- H2-DMb1 (histocompatibility 2, class II, locus Mb1): experiment (PMID 33307028)
- Cxcl9 (C-X-C motif chemokine ligand 9): experiment (PMID 33307028)
- H2-Aa (histocompatibility 2, class II antigen A, alpha): experiment (PMID 33307028)
- Ccl5 (C-C motif chemokine ligand 5): experiment (PMID 33307028)
- Nos2 (nitric oxide synthase 2, inducible): experiment (PMID 33307028)
